Organism: Aspergillus nidulans FGSC A4
Source: Gene Ontology annotations
Aspect: cellular component
Evidence codes: IEA electronic annotation

Genes annotated directly (2):
- ANIA_01340 (polyadenylate-binding protein): is active in, IEA
- ANIA_00874 (polynucleotide adenylyltransferase PAP1): is active in, IEA

GO term: cleavage body
A nuclear body that contains proteins involved in pre-mRNA 3'-end cleavage and polyadenylation, such as DDX1, CSTF2 and CPSFs, as well as the transcription factors TFIIE and TFIIF. Cleavage bodies are localized adjacent to Cajal bodies and are involved in mRNA3'-end processing.
Identifier: GO:0071920
Parent terms: is a nuclear body
